Organism: Mus musculus
Source: Enrichr library MGI Mammalian Phenotype Level 4 2024
Set type: genes associated with a phenotype
Resource: http://www.informatics.jax.org/

Genes (24):
- Ace2 (angiotensin converting enzyme 2)
- C8ORF44-SGK3
- Cnnm4 (cyclin M4)
- Cyp27a1 (cytochrome P450, family 27, subfamily a, polypeptide 1)
- CYP4F11
- Dio1 (deiodinase, iodothyronine, type I)
- Dio2 (deiodinase, iodothyronine, type II)
- Entpd8 (ectonucleoside triphosphate diphosphohydrolase 8)
- Ffar3 (free fatty acid receptor 3)
- Glp2r (glucagon-like peptide 2 receptor)
- Ppox (protoporphyrinogen oxidase)
- Jag1 (jagged 1)
- Kcne1 (potassium voltage-gated channel, Isk-related subfamily, member 1)
- Kcnma1 (potassium large conductance calcium-activated channel, subfamily M, alpha member 1)
- Lypd8 (LY6/PLAUR domain containing 8)
- Ncoa6 (nuclear receptor coactivator 6)
- Percc1 (proline and glutamate rich with coiled coil 1)
- Pgm3 (phosphoglucomutase 3)
- Rad23b (RAD23 homolog B, nucleotide excision repair protein)
- Reg3g (regenerating islet-derived 3 gamma)
- Ret (ret proto-oncogene)
- Slc10a1 (solute carrier family 10 (sodium/bile acid cotransporter family), member 1)
- Slc26a3 (solute carrier family 26, member 3)
- Spta1 (spectrin alpha, erythrocytic 1)

Gene set: Abnormal Feces Composition MP:0003868
